Organism: Homo sapiens
Source: miEAA, miRTarBase mature

microRNAs (1):
- hsa-miR-324-5p

microRNA set: NANS
